L-serine transmembrane transporter activity
Gallus gallus, Gene Ontology annotations

Enables the transfer of L-serine from one side of a membrane to the other. L-serine is the L-enantiomer of 2-amino-3-hydroxypropanoic acid.

Identifier: GO:0015194
Parent terms: is a L-amino acid transmembrane transporter activity
Aspect: molecular function
Evidence codes: IBA biological aspect of ancestor; IEA electronic annotation

Genes annotated directly (2):
- SFXN3 (sideroflexin 3): enables, IEA
- SLC1A4 (solute carrier family 1 member 4): enables, IBA; IEA
